Relations of Homo sapiens SP1 in MSigDB transcription factor motif sets, through Pathway Commons

SP1 controls expression of AAMDC; AARSD1; AASDHPPT; ABAT; ABCA1; ABCA2; ABCB10; ABCB6; ABCB9; ABCC1; ABCC3; ABCD1; ABHD1; ABHD11; ABHD16A; ABHD2; ABI2; ABL1; ABLIM3; ABR; ABTB1; ACACA; ACADSB; ACAP2; ACAT2.
SP1 controls expression of ACBD5; ACE; ACER3; ACLY; ACO2; ACOT11; ACSF2; ACSS1; ACTA1; ACTL6A; ACTL6B; ACTN1; ACTN4; ACTR2; ACTR5; ACVR2A; ACVR2B; ACY1; ADAM10; ADAM15; ADAM17; ADAM23; ADAMTS13; ADAMTS2; ADAMTS5.
SP1 controls expression of ADAMTSL3; ADAMTSL5; ADAP2; ADCK1; ADCY8; ADD1; ADK; ADNP2; ADO; ADPGK; ADRB1; ADSS2; AFF4; AGAP1; AGAP2; AGBL5; AGFG2; AGO1; AGPAT1; AGPAT2; AHCTF1; AHCY; AHNAK; AHR; AIP.
SP1 controls expression of AJUBA; AK2; AKAP12; AKAP5; AKAP8; AKIRIN1; AKR7A2; AKT1S1; AKT2; ALAD; ALCAM; ALDH2; ALDH7A1; ALG10; ALG12; ALG6; ALK; ALMS1; ALOX12; ALS2; AMER1; AMHR2; AMIGO3; AMMECR1; AMOT.
SP1 controls expression of AMPD1; ANAPC13; ANGPT1; ANGPT2; ANGPTL5; ANKHD1; ANKHD1-EIF4EBP3; ANKMY2; ANKRD12; ANKRD13B; ANKRD27; ANKRD35; ANKRD40; ANKS1A; ANLN; ANP32A; ANXA4; AP1B1; AP1G1; AP1G2; AP1S1; AP1S2; AP2A1; AP2M1; AP3D1.
SP1 controls expression of AP3M1; AP3M2; AP3S1; AP4M1; AP4S1; APBB1; APEH; APH1A; APLN; APLP1; APLP2; APOE; APPBP2; APPL1; APRT; AQP11; AR [PMID 17409431]; ARAP1; ARF1; ARF5; ARFGAP3; ARFGEF1; ARFIP1; ARFIP2; ARHGAP1.
SP1 controls expression of ARHGAP12; ARHGAP26; ARHGAP33; ARHGAP36; ARHGAP6; ARHGEF1; ARHGEF17; ARHGEF19; ARHGEF39; ARID1A; ARID4A; ARIH1; ARL1; ARL3; ARL4A; ARL6IP5; ARL6IP6; ARL8A; ARMC2; ARMC5; ARMCX3; ARPC4; ARPC5; ARPC5L; ARRB2.
SP1 controls expression of ARRDC1-AS1; ARRDC2; ARRDC4; ARTN; ARVCF; ASB7; ASCL1; ASCL2; ASIC1; ASL; ASNS; ASPSCR1; ASTN1; ATAD5; ATAT1; ATF2; ATF3; ATF5; ATF6B; ATF7IP; ATG12; ATG5; ATL1; ATL2; ATOH7.
SP1 controls expression of ATOSB; ATP10A; ATP12A; ATP13A2; ATP1B1; ATP1B2; ATP2A2; ATP5F1A; ATP5MC3; ATP5MK; ATP6AP1; ATP6V0B; ATP6V0C; ATP6V0E1; ATP6V1G2; ATP8B2; ATP8B3; ATR; ATRAID; ATRN; ATRNL1; ATXN1; ATXN7L2; AUP1; AXIN2.
SP1 controls expression of AXL; AZIN1; B3GALT6; B3GAT3; B3GNT5; B4GALT2; B9D2; BABAM2; BACH2; BAD; BAG1; BAG4; BAG6; BAHD1; BAMBI; BATF; BATF3; BAZ2A; BBLN; BCAN; BCAP31; BCL11A; BCL11B; BCL2; BCL2L1.
SP1 controls expression of BCL2L13; BCL2L2; BCL3; BCL6; BCL6B; BCL7C; BCL9L; BCOR; BCS1L; BDH1; BDNF; BEND6; BET1L; BHLHE40; BHLHE41; BHMT2; BLM; BLMH; BLOC1S2; BLVRB; BLZF1; BMAL1; BMI1; BMP2; BMP4.
SP1 controls expression of BMP7; BMPR2; BNIP2; BORCS5; BRAF; BRCA1; BRD2; BRI3BP; BRIP1; BRMS1L; BRPF1; BRSK1; BRSK2; BRWD1; BSCL2; BTBD10; BTBD3; BTG1; BTRC; BZW1; BZW2; C10orf53; C11orf68; C14orf132; C16orf46.
SP1 controls expression of C19orf47; C1GALT1C1; C1QL1; C1orf122; C1orf21; C1orf210; C1orf43; C1orf50; C1orf54; C1orf87; C21orf58; C2CD2L; C2CD5; C2orf15; C6orf136; C6orf62; C9orf72; CA10; CACNA1A; CACNA1B; CACNA1D; CACNA1G; CACNG3; CACUL1; CACYBP.
SP1 controls expression of CAD; CADM1; CADM2; CADM3; CADPS; CALCOCO1; CALM1; CALM2; CALM3; CALR; CALU; CAMK2D; CAMK2G; CAMKK1; CAMKV; CAMLG; CAND1; CANX; CAP1; CAPN5; CAPN7; CAPNS1; CARF; CARNMT1; CASK.
SP1 controls expression of CASKIN1; CASKIN2; CASP8AP2; CASQ1; CASR; CATSPER2; CAVIN1; CBARP; CBFA2T3; CBFB; CBL; CBLL1; CBLN1; CBX5; CBX6; CCAR2; CCDC102A; CCDC138; CCDC17; CCDC177; CCDC183; CCDC186; CCDC32; CCDC47; CCDC51.
SP1 controls expression of CCDC59; CCDC6; CCDC71L; CCDC74B; CCDC85B; CCL28; CCNE1; CCNG2; CCNI; CCNT2; CCR10; CCT2; CCT3; CCT7; CCZ1B; CD2AP; CD2BP2; CD40; CD55; CD74; CD9; CDC25A; CDC25B; CDC37; CDC40.
SP1 controls expression of CDC42EP2; CDC42EP3; CDC42EP4; CDC42SE1; CDCA3; CDCA7; CDCA7L; CDCP1; CDH2; CDH24; CDH3; CDIPT; CDK1; CDK16; CDK17; CDK19; CDK2; CDK5R1; CDK5R2; CDKL2; CDKL5; CDKN1A [PMID 9191053, 9618481, 10030670, 10878024, 11126357, 15345676]; CDKN1B; CDKN2C [PMID 12077144]; CDV3.
SP1 controls expression of CDX1; CEBPA; CEBPB; CEBPE; CELF1; CELF4; CELF6; CELSR3; CEMIP; CENPH; CENPN; CEP19; CEP41; CEP57; CEP63; CEP68; CEP70; CFAP20; CFAP68; CFL1; CFL2; CGGBP1; CGN; CHAT; CHCHD3.
SP1 controls expression of CHCHD4; CHD4; CHD6; CHKA; CHMP3; CHMP5; CHMP7; CHPF; CHRDL1; CHRNB1; CHST11; CHST14; CHTF18; CHURC1; CIAO1; CIAO2A; CIB1; CIPC; CIRBP; CIRBP-AS1; CISH; CIT; CITED2; CITED4; CKAP2L.
SP1 controls expression of CKMT2; CKS1B; CLCN2; CLDN1; CLDN11; CLDN15; CLDN19; CLDN3; CLDN4; CLDN5; CLDN6; CLDN7; CLDND1; CLIC1; CLIC3; CLIC5; CLIC6; CLIP1; CLPTM1; CLSTN1; CLSTN2; CLTC; CMC2; CMKLR1; CMTR1.
SP1 controls expression of CNIH2; CNKSR1; CNN1; CNNM3; CNNM4; CNOT1; CNOT3; CNOT4; CNOT7; CNOT9; CNPY3; CNPY4; CNST; CNTFR; CNTN1; CNTNAP1; CNTROB; COA4; COA7; COG3; COL12A1; COL13A1; COL1A1; COL1A2 [PMID 11007770, 11114293, 11555647, 12446674, 12917425, 14603527 and 4 more]; COL27A1.
SP1 controls expression of COL2A1; COL4A5; COL4A6; COL5A3; COL7A1; COL9A3; COLGALT1; COMMD4; COMTD1; COPS4; COPS5; COPS6; COPZ1; COQ8B; CORO1A; CORO1C; COX5A; CPD; CPEB4; CPNE1; CPNE4; CPSF7; CPT1A; CPT1B; CPT2.
SP1 controls expression of CPXM1; CRACR2A; CRB3; CREB1; CREB3; CREBL2; CRELD1; CRELD2; CRHR1; CRIP1; CRIP3; CRK; CRMP1; CROT; CRTAC1; CRTAP; CRY1; CRY2; CRYAB; CRYZL1; CS; CSAD; CSE1L; CSNK1D; CSNK2A1.
SP1 controls expression of CSPG4; CSRNP2; CSRP3; CST6; CSTF3; CTCF; CTDSP1; CTR9; CTTNBP2NL; CUL5; CUTA; CWC15; CXCL12; CXCL14; CXXC5; CYB561D1; CYB5D2; CYB5R4; CYGB; CYLD; CYP24A1; CYP26B1; CYP51A1 [PMID 8619637, 11394999, 12145339, 15836632, 20149798, 21044070]; CYTH2; CYTH4.
SP1 controls expression of DAAM1; DAAM2; DACH1; DACT2; DAGLA; DALRD3; DAP3; DAPK2; DARS1; DAZAP1; DAZAP2; DBP; DCAF1; DCAF10; DCAF4; DCAF7; DCAF8; DCLK1; DCP1A; DCTPP1; DCUN1D4; DDA1; DDAH2; DDB1; DDB2.
SP1 controls expression of DDIAS; DDOST; DDRGK1; DDX10; DDX24; DDX39B; DDX42; DDX5; DDX50; DDX6; DEF6; DENND2C; DENND4A; DENR; DEPDC4; DEPTOR; DERA; DERL3; DES; DET1; DEXI; DGCR2; DGCR6; DGCR6L; DGKA.
SP1 controls expression of DHFR [PMID 8114719, 8552092, 9020173, 11719808]; DHH; DHX38; DHX9; DIAPH1; DIO3; DIP2B; DIPK2A; DIS3L; DKK2; DLEU1; DLEU2; DLEU7; DLG3; DLGAP4; DLL3; DLL4; DLST; DLX3; DLX4; DMGDH; DMRTC2; DMTF1; DMXL1; DNAH9.
SP1 controls expression of DNAI1; DNAI4; DNAJA1; DNAJA4; DNAJB2; DNAJB5; DNAJC14; DNAJC4; DNAJC7; DNAL4; DNALI1; DNM1L; DNM2; DNM3; DNMT3A; DOC2B; DOCK4; DOK1; DOLK; DOP1A; DPAGT1; DPF1; DPF2; DPF3; DPH1.
SP1 controls expression of DPP3; DPP8; DPYSL2; DRAP1; DRD1; DSC2; DSG2; DSP; DTL; DTNB; DTX1; DUOX1; DUOXA1; DUSP1; DUSP15; DUSP3; DUSP5; DUSP7; DVL2; DYNC1H1; DYNC1I1; DYNC2I2; DYNLL1; DYRK1B; DZANK1.
SP1 controls expression of DZIP1; E2F1 [PMID 7958836, 7958837, 9192872, 9689056, 9724731, 10766737 and 3 more]; E2F3; E4F1; EAF2; EBAG9; ECE1; ECH1; ECRG4; EDA; EDEM1; EDEM3; EDN2; EDN3; EED; EEF1A1; EEF1G; EEF2K; EEFSEC; EFCAB13; EFEMP2; EFHC2; EFNA3; EFNA4; EFNA5.
SP1 controls expression of EFNB1; EFNB3; EGLN2; EGR2; EGR3; EHBP1; EIF1; EIF1B; EIF2AK1; EIF2AK3; EIF2S2; EIF2S3; EIF3D; EIF3M; EIF4A1; EIF4A2; EIF4B; EIF4G1; EIF4G2; EIF5; EIF5A; EIPR1; ELAC2; ELAVL2; ELAVL3.
SP1 controls expression of ELK1; ELK3; ELL; ELL2; ELMO2; ELN; ELOVL1; ELOVL6; ELP3; EMC2; EMC6; EML3; EML4; EMP3; EMSY; EN1; ENAH; ENHO; ENKUR; ENO2; ENO3; ENOPH1; ENSA; ENTPD7; ENTPD8.
SP1 controls expression of EP300; EPB41; EPB41L5; EPC1; EPHA1; EPHA7; EPHB2; EPHB3; EPHB6; EPN1; EPN2; EPOR; EPS15; EPS15L1; EPS8L1; EPS8L2; ERBB3; ERBB4; ERC1; ERF; ERG; ERG28; ERGIC3; ERLIN1; ERLIN2.
SP1 controls expression of ERO1B; ERP29; ESAM; ESRP2; ESYT1; ETAA1; ETFB; ETFDH; ETHE1; ETNK1; ETV1; ETV4; ETV5; EVA1C; EVPL; EXO1; EXPH5; EXT1; EXTL2; EYA3; EYA4; EZH2; FAF1; FAF2; FAM110D.
SP1 controls expression of FAM117B; FAM13B; FAM217B; FAM219A; FAM241A; FAM53C; FAM72A; FAM76A; FAM76B; FASLG; FASTK; FBL; FBN2; FBP1; FBRS; FBXL14; FBXL19; FBXL2; FBXL9P; FBXO11; FBXO24; FBXO27; FBXO3; FBXO33; FBXO34.
SP1 controls expression of FBXO36; FBXW11; FBXW4; FCHSD1; FDFT1 [PMID 7685352]; FDX1; FEM1C; FERMT3; FEV; FEZ2; FFAR1; FFAR2; FGD1; FGF11; FGF12; FGF17; FGF19; FGF21; FGF22; FGF3; FGF4; FGF5; FGFR1; FGFR1OP2; FH.
SP1 controls expression of FHIT; FHOD1; FIBCD1; FIS1; FIZ1; FKBP10; FKBP11; FKBP14; FKBP2; FKBP3; FKBP4; FKBP5; FKBP8; FKBP9; FLII; FLOT1; FLOT2; FLT1; FLVCR2; FMNL3; FMR1; FNBP4; FNTA; FOSB; FOSL1.
SP1 controls expression of FOXA2; FOXA3; FOXB1; FOXD2; FOXH1; FOXI2; FOXL2; FOXO3; FOXO4; FOXP4; FRMD5; FRMD6; FRS2; FRS3; FSCN2; FSTL5; FTSJ3; FUS; FUT1; FUT11; FUT8; FXN; FXR2; FZD2; FZD4.
SP1 controls expression of FZD5; FZD7; FZD8; G3BP1; G3BP2; G6PC3; GABARAP; GABARAPL1; GABARAPL2; GABRA1; GABRB1; GABRD; GAD1; GALE; GALNS; GALNT14; GALNT17; GANAB; GANC; GAP43; GAPDH; GAS7; GATA3; GATA6; GBA2.
SP1 controls expression of GBF1; GBX2; GCA; GCC1; GCDH; GCOM1; GDNF; GEMIN5; GFOD2; GFPT2; GFRA1; GGA1; GGA3; GGN; GGNBP2; GINM1; GINS4; GIPC1; GJB1; GJB6; GJD2; GK; GLA; GLB1L; GLDC.
SP1 controls expression of GLI1; GLMN; GLMP; GLO1; GLRA2; GLS; GLS2; GLTP; GMCL2; GMIP; GMPPB; GNA11; GNA12; GNA15; GNAI2; GNB2; GNG13; GNG3; GNG4; GNL1; GOLGA2; GOLGA3; GOLGA6A; GOLGA6L2; GOLGA8A.
SP1 controls expression of GON7; GORAB; GPAT4; GPBP1; GPC2; GPC3; GPC4; GPC6; GPD1; GPD1L; GPHN; GPM6B; GPR137; GPR155; GPR173; GPR180; GPR3; GPR37; GPR50; GPRASP1; GPRASP2; GPRC5D; GPS2; GPT; GPX4.
SP1 controls expression of GRB2; GRB7; GRHL2; GRIK1; GRIN2B; GRIPAP1; GRK6; GRM2; GRM3; GRPEL1; GSC; GSK3B; GSKIP; GSTP1; GTF2A1; GTF2E2; GTF2I; GTF3C1; GTPBP2; GTPBP3; GUCY1B1; GYPC; H1-0; H1-1; H1-6.
SP1 controls expression of H2AZ1; H2AZ2; H4C16; HABP4; HADH; HAP1; HAPSTR1; HARS2; HAS2; HAT1; HAUS1; HBP1; HCFC1R1; HCFC2; HCN4; HCST; HDAC1; HDAC10; HDAC3; HDAC6; HDLBP; HERC1; HERC4; HERPUD2; HES7.
SP1 controls expression of HEXIM1; HEXIM2; HHEX; HIC1; HID1; HIF3A; HIP1; HIPK1; HIVEP1; HMBS; HMG20A; HMG20B; HMGA1; HMGCS1; HMGN1; HMGN2; HMOX2; HNF4A; HNRNPA1; HNRNPA2B1; HNRNPAB; HNRNPD; HNRNPDL; HNRNPF; HNRNPH2.
SP1 controls expression of HNRNPK; HNRNPL; HNRNPR; HNRNPUL1; HOATZ; HOMER1; HOMEZ; HOOK2; HOXA1; HOXA13; HOXA3; HOXA4; HOXA9; HOXB7; HOXB9; HOXC13; HOXC4; HOXC5; HOXC6; HOXD12; HOXD13; HOXD4; HPCA; HPCAL4; HPGD.
SP1 controls expression of HPN; HPS6; HR; HRH3; HS2ST1; HS3ST2; HS3ST3B1; HS6ST3; HSD11B2 [PMID 35384129]; HSD17B7; HSDL2; HSF4; HSP90AB1; HSP90B1; HSPA4; HSPA5; HSPA8; HSPA9; HSPB1; HSPB2; HSPB6; HSPB7; HSPB9; HSPD1; HSPE1.
SP1 controls expression of HSPH1; HTATSF1; HTN1; HTR1A; HTR7; HTRA2; HYAL2; HYAL3; HYOU1; HYPK; ICA1; ICAM5; ICE2; ID4; IDH1; IDH3A; IDH3G; IER3; IFI27L1; IFRD2; IFT57; IFT80; IGF1R; IGF2; IGF2-AS.
SP1 controls expression of IGF2BP1; IGF2BP3; IGFBP7; IKZF2; IKZF4; IKZF5; IL11; IL11RA; IL13RA1; IL17RA; IL17RC; IL20RB; IL22RA1; IL23A; IL4I1; IL6ST; ILF3; IMMP2L; IMPDH1; INA; INCA1; ING2; ING3; ING4; ING5.
SP1 controls expression of INHA; INO80; INO80B; INO80D; INPP4A; INPPL1; INSM2; INSR; INSRR; INTS13; INTS3; IP6K2; IPO13; IPO7; IPO9; IQCB1; IQGAP1; IQUB; IRAK4; IREB2; IRF2BP1; IRF2BPL; IRS2; IRS4; IRX3.
SP1 controls expression of IRX5; ISCA2; ITGA3; ITGAM; ITGB1; ITGB8; ITGBL1; ITPKC; ITPR2; ITPRIPL1; ITSN1; ITSN2; IVNS1ABP; IWS1; JADE1; JADE2; JAG1; JAG2; JKAMP; JMJD6; JOSD1; JPT1; JUN; JUNB; JUND.
SP1 controls expression of JUP; KANK2; KANK3; KANSL1L; KANSL2; KANSL3; KAT2A; KAT5; KAT7; KATNAL2; KBTBD3; KBTBD4; KCNA1; KCNAB3; KCNB1; KCNC1; KCNC3; KCND1; KCND2; KCND3; KCNE5; KCNG3; KCNH2; KCNH4; KCNIP1.
SP1 controls expression of KCNIP2; KCNJ10; KCNJ14; KCNJ2; KCNK10; KCNK12; KCNK5; KCNMA1; KCNN1; KCNN2; KCNN4; KCNQ1DN; KCNQ4; KCNQ5; KCNS2; KCNS3; KCNV1; KCTD15; KCTD5; KDF1; KDM2A; KDM3A; KDM4D; KDM6A; KDM8.
SP1 controls expression of KEAP1; KHDRBS1; KHSRP; KICS2; KIF16B; KIF1B; KIF1C; KIF20B; KIF27; KIF2C; KIF3A; KIFAP3; KITLG; KLC4; KLF10; KLF11; KLF13; KLF14; KLF15; KLF16; KLF17; KLF2; KLF4; KLF5; KLF7.
SP1 controls expression of KLHDC3; KLHDC8B; KLHL23; KLHL24; KLHL25; KLHL7; KLK13; KLK8; KMT2B; KMT2D; KMT2E; KMT5A; KPNA3; KPNA4; KPNB1; KREMEN2; KRT19; KRT7; KRT75; KRTCAP2; KTN1; KYAT1; L1CAM; L3HYPDH; L3MBTL1.
SP1 controls expression of LAGE3; LAMA5; LAMP2; LANCL3; LAPTM4A; LARGE2; LASP1; LCOR; LDB1; LEMD2; LEP; LEPR; LEPROT; LGALS1; LHX2; LHX3; LIG1; LIG3; LIMA1; LIMD2; LINC00472; LINC01138; LINC02908; LINC03124; LINGO1.
SP1 controls expression of LINS1; LIX1L; LLGL2; LMAN1; LMAN2; LMAN2L; LMNTD2; LMO4; LMOD1; LMX1A; LMX1B; LNPEP; LONRF3; LOXL3; LOXL4; LPCAT3; LRAT; LRATD1; LRCH3; LRCH4; LRFN5; LRP1; LRP10; LRP2; LRPAP1.
SP1 controls expression of LRRC4; LRRC8D; LRRC8E; LRRFIP2; LRSAM1; LSM1; LSM2; LSM3; LTA; LTBR; LTO1; LUC7L2; LUC7L3; LYL1; LYPD1; LYPD3; LYPD4; LYST; LZTS2; MACO1; MACROD1; MACROD2; MAEL; MAF1; MAFB.
SP1 controls expression of MAFF; MAGED1; MAGED2; MAGI1; MAMDC2; MAML2; MAN1A2; MAN1B1; MAN2A2; MAN2B1; MANBA; MAOA; MAOB; MAP1A; MAP1B; MAP2K3; MAP2K7; MAP3K11; MAP3K3; MAP3K6; MAP3K7; MAP4; MAP4K2; MAP4K3; MAP7.
SP1 controls expression of MAPK6; MAPK7; MAPKAP1; MAPRE1; MAPRE3; MAPT; MARCHF3; MARCHF6; MARCHF7; MARCKS; MARCKSL1; MARK2; MAST1; MAST2; MAT2A [PMID 11115410, 11427482, 17587615]; MATR3; MAZ; MBD6; MBOAT7; MCM7; MCRS1; MCTS1; MCU; MDFIC; MDGA1.
SP1 controls expression of MDM1; ME3; MEA1; MECOM; MECP2; MECR; MED12; MED14; MED23; MED26; MED31; MEF2C; MEF2D; MEIS1; MEIS2; MELK; MEPCE; METAP1D; METTL25; MEX3B; MEX3D; MFGE8; MFNG; MFSD5; MFSD6L.
SP1 controls expression of MGARP; MGAT2; MGAT3; MGAT4B; MGAT5B; MGST3; MIB1; MID1IP1; MIEF2; MIER1; MINK1; MIOS; MIR17HG; MIR22HG; MIS18BP1; MISP; MITF; MKKS; MLF2; MLLT11; MLLT3; MLLT6; MLPH; MLX; MMP1.
SP1 controls expression of MMP14 [PMID 15592504]; MN1; MNT; MOB1B; MOCS2; MOGS; MON1A; MORF4L2; MORN5; MOSPD1; MOSPD3; MPDU1; MPHOSPH8; MPP2; MRGPRF; MRI1; MRPL1; MRPL14; MRPL17; MRPL2; MRPL43; MRPL49; MRPL51; MRPS14; MRPS17.
SP1 controls expression of MRPS28; MRPS33; MRPS35; MRPS7; MRRF; MRTFB; MSANTD2; MSH3; MSH5; MSI2; MSMB; MST1; MT2A [PMID 3006253, 3027570, 3034433, 3866241]; MTCH2; MTF1; MTF2; MTFMT; MTFR1; MTHFD1L; MTMR10; MTMR14; MTMR3; MTMR4; MTOR; MTR.
SP1 controls expression of MTSS1; MTX1; MUC1; MUS81; MUTYH; MVD; MXD1; MXD3; MXD4; MYADM; MYB; MYC [PMID 16965535, 17141659]; MYF5; MYH10; MYH11; MYH14; MYL6B; MYLIP; MYO18A; MYO19; MYO1C; MYO9A; NAA15; NAA80; NAB2.
SP1 controls expression of NACC1; NADK2; NAGK; NAGS; NANOS1; NARS2; NASP; NAT8L; NAV1; NAXE; NBR2; NCAM1; NCAPD2; NCAPD3; NCAPH2; NCKIPSD; NCOA2; NCOA5; NCOA6; NDC1; NDEL1; NDFIP1; NDN; NDRG1; NDRG2.
SP1 controls expression of NDST2; NDUFA13; NDUFA5; NDUFA8; NDUFS3; NECTIN1; NECTIN2; NEDD9; NEFH; NEFM; NEIL3; NEK8; NELL2; NET1; NETO1; NEURL1; NEUROD1; NEUROD2; NEUROG1; NF2; NFAT5; NFE2L1; NFIB; NFKB2; NFKBIA.
SP1 controls expression of NFKBIB; NFKBID; NFKBIL1; NFYA; NFYB; NFYC; NHEJ1; NHERF1; NHS; NIBAN1; NIF3L1; NIPBL; NKAIN3; NKIRAS2; NKX2-1; NKX2-2; NKX2-3; NKX2-8; NLK; NME7; NMNAT2; NMRAL1; NNAT; NNT; NOA1.
SP1 controls expression of NOD1; NOL12; NOL4; NOL4L; NOL6; NOLC1; NOP53; NOSIP; NOTCH1; NOTCH3; NPAS4; NPC2; NPDC1; NPEPPS; NPM1; NPM3; NPPC; NPTN; NPY; NR1D1; NR1H2; NR2E1; NR2F2; NR4A1; NRAS.
SP1 controls expression of NRDC; NRF1; NRG2; NRGN; NRM; NRP2; NSD3; NSMCE1; NSUN4; NTF4; NTN1; NTN3; NTRK1; NTRK3; NUB1; NUBP2; NUCB2; NUDCD1; NUDT10; NUDT16L1; NUFIP2; NUMA1; NUMBL; NUP153; NUP62.
SP1 controls expression of NUP98; NUS1; NUSAP1; NUTF2; NXN; NXPE3; NXPH3; NXPH4; NXT1; NXT2; NYAP1; OARD1; OAT; OAZ2; OBSCN; ODF2; ODR4; OGDH; OGDHL; OGG1 [PMID 15760895]; OGT; OIP5; OLAH; OLIG1; OLIG2.
SP1 controls expression of OMA1; ONECUT1; OPA3; OPRD1; OPRK1; OPTN; ORAI3; ORC1; ORC4; ORC6; ORMDL2; OS9; OSBP; OSBP2; OSBPL10; OSBPL3; OSBPL9; OSMR; OSR1; OSTC; OTP; OTUB1; OTUD5; OTUD7B; OTX1.
SP1 controls expression of OVOL1; OVOL2; OXR1; P2RY6; P3H1; P3H4; P4HA1; PA2G4; PAAF1; PABPC1; PABPC4; PABPC5; PACRG; PACS1; PACSIN2; PAF1; PAFAH1B1; PAFAH1B3; PAIP2; PAK1; PAK2; PAK4; PAK6; PALS1; PAMR1.
SP1 controls expression of PAN2; PANK3; PANK4; PAPOLG; PAQR4; PAQR8; PAQR9; PARD6A; PARP11; PARP8; PASK; PATJ; PATZ1; PAX2; PCBP2; PCBP4; PCDH10; PCDH17; PCED1A; PCF11; PCGF1; PCGF2; PCGF3; PCIF1; PCK2.
SP1 controls expression of PCM1; PCNP; PCNT; PCOLCE; PCSK1N; PCSK5; PCYT2; PDCD1; PDCD10; PDCL3; PDE4C; PDE5A; PDE6D; PDGFB; PDIA3; PDIA6; PDK4; PDLIM2; PDLIM4; PDLIM7; PDP1; PDPR; PDS5B; PDXDC1; PDZD4.
SP1 controls expression of PEG3; PELI3; PEPD; PER1; PER3; PEX13; PEX14; PEX16; PEX5; PFKFB2; PFKFB3; PFKFB4; PFN1; PGF; PGM2L1; PGR; PGRMC1; PGRMC2; PHF1; PHF12; PHF13; PHF20; PHF21A; PHF23; PHF5A.
SP1 controls expression of PHF8; PHKA1; PHLDA2; PHLDA3; PHLPP1; PHOSPHO1; PHOSPHO2; PHOX2A; PHTF1; PHYKPL; PI4KB; PIAS1; PIAS3; PICALM; PICK1; PIGK; PIGN; PIGV; PIGW; PIGX; PIGY; PIK3R2; PIKFYVE; PIM1; PIM2.
SP1 controls expression of PIP4K2A; PIP4K2B; PISD; PITPNA; PITPNM1; PITX2; PITX3; PKHD1L1; PKN2; PKN3; PKP1; PKP3; PLA2G15; PLAGL2; PLAT; PLCB1; PLCB3; PLCD1; PLEC; PLEKHA8; PLEKHB1; PLEKHG2; PLEKHM1; PLK1; PLK2.
SP1 controls expression of PLK4; PLPBP; PLPP3; PLPPR2; PLS3; PLSCR3; PLTP; PMEL; PMEPA1; PMF1; PMM1; PMVK [PMID 8663599]; PNKD; PNPLA2; PNPLA3; PNPT1; PNRC1; PODN; POFUT1; POGZ; POLA1; POLB; POLD1; POLD4; POLDIP2.
SP1 controls expression of POLDIP3; POLE2; POLH; POLR1D; POLR1G; POLR2A; POLR2B; POLR2D; POLR2G; POLR2H; POLR2I; POLR2M; POLR3E; POLR3F; POLR3G; POLR3H; PON2; PORCN; POU2F1; POU3F1; POU3F2; POU4F3; POU5F1; PPARA; PPARGC1B.
SP1 controls expression of PPFIA2; PPHLN1; PPIG; PPIH; PPIL3; PPM1A; PPM1D; PPM1J; PPM1K; PPM1N; PPP1CA; PPP1R12A; PPP1R36; PPP1R3B; PPP1R3D; PPP1R7; PPP2R2A; PPP2R2B; PPP2R3A; PPP2R3C; PPP2R5A; PPP2R5D; PPP2R5E; PPP3CB; PPP4R4.
SP1 controls expression of PPRC1; PQBP1; PRADC1; PRC1; PRCP; PRDM12; PRDM13; PRDM14; PRDM16; PRDM8; PRICKLE1; PRICKLE3; PRICKLE4; PRIMA1; PRKAB2; PRKACA; PRKACB; PRKAG1; PRKCB; PRKCE; PRKCG; PRKCI; PRKD2; PRKN; PRKRA.
SP1 controls expression of PRMT1; PROS1; PRPF3; PRPF38A; PRPF6; PRPS2; PRPSAP2; PRR11; PRR14; PRR3; PRR7; PRRC2A; PRRG2; PRRT3; PRRX1; PRSS12; PRUNE1; PSD; PSEN1; PSIP1; PSMA1; PSMA4; PSMA5; PSMB3; PSMB7.
SP1 controls expression of PSMC3; PSMC4; PSMC5; PSMC6; PSMD1; PSTK; PTBP3; PTCH1; PTCH2; PTCHD1; PTER; PTGES2; PTGES3; PTGR3; PTHLH; PTK7; PTMA; PTMS; PTOV1; PTPN1; PTPN2; PTPN23; PTPN6; PTPRH; PTPRJ.
SP1 controls expression of PTRH2; PUM1; PURA; PURB; PUS10; PUSL1; PYM1; QRICH1; R3HCC1L; R3HDM1; RAB10; RAB11A; RAB11B; RAB11FIP5; RAB1A; RAB1B; RAB22A; RAB26; RAB27A; RAB28; RAB2A; RAB2B; RAB31; RAB34; RAB35.
SP1 controls expression of RAB39A; RAB3D; RAB3IP; RAB40B; RAB4B; RAB6A; RAB8A; RAB9A; RABEP2; RABGAP1; RABGAP1L; RABGGTA; RAD17; RAD23B; RAD9B; RALB; RALGAPA1P1; RALGAPB; RALY; RAMP2; RANBP1 [PMID 10187822]; RANBP10; RANGRF; RAP1GDS1; RAP2C.
SP1 controls expression of RAPGEF4; RAPGEF6; RAPGEFL1; RARB; RARG; RASA1; RASA4; RASAL2; RASGEF1A; RASGRP2; RASIP1; RASL10A; RASL11A; RASSF1; RASSF2; RASSF7; RAVER1; RBBP4; RBBP6; RBBP7; RBBP8; RBFOX1; RBKS; RBM10; RBM12.
SP1 controls expression of RBM14; RBM15B; RBM18; RBM24; RBM4B; RBMS1; RBX1; RCAN1; RCE1; RCL1; RCN2; RCN3; RCOR2; RDH10; RECK; REEP1; REEP4; REEP6; REL; RELA; RELB; RELL2; REM1; REPS1; REPS2.
SP1 controls expression of REV1; RFX1; RFX2; RGL1; RGL2; RGS12; RGS16; RGS17; RGS20; RGS9BP; RHBDD2; RHBDL3; RHCG; RHEBL1; RHOA; RHOF; RHOG; RHOV; RILP; RILPL2; RIMS1; RING1; RIPK4; RMI1; RMND5A.
SP1 controls expression of RND2; RNF11; RNF121; RNF123; RNF128; RNF138; RNF139; RNF145; RNF168; RNF19B; RNF2; RNF220; RNF34; RNF38; RNF40; RNF41; RNF44; RNF5; RNF8; RNGTT; RO60; ROBO3; ROM1; RORB; RPA1.
SP1 controls expression of RPAP2; RPE; RPIA; RPL12; RPL14; RPL18; RPL22; RPL3; RPL35A; RPL36AL; RPL37; RPL7; RPL8; RPS14; RPS19; RPS19BP1; RPS23; RPS3; RPS3A; RPS4X; RPS6KA3; RPS6KA4; RPS6KB1; RPUSD1; RPUSD4.
SP1 controls expression of RRAGC; RRAS; RRBP1; RRM1; RSF1; RSPH3; RSPH6A; RSU1; RTBDN; RTF1; RTKN; RTL9; RTN1; RTN2; RTN3; RTN4; RTRAF; RUFY4; RUNDC1; RUNDC3B; RUSC1; RXRB; RYR1; S1PR5; SAFB.
SP1 controls expression of SALL1; SAMD10; SAMD4A; SAMD8; SANBR; SAP130; SAP30; SAPCD2; SAR1A; SARAF; SARNP; SART1; SBF2; SCAF4; SCAMP4; SCARF1; SCGN; SCLT1; SCNN1G; SCRIB; SCRT2; SCYL1; SCYL3; SDC1; SDCCAG8.
SP1 controls expression of SDE2; SDF2; SDHAF2; SDK1; SEC11A; SEC13; SEC14L4; SEC24C; SEC61G; SEC62; SEC63; SELENOF; SELENOK; SEMA3B; SEMA4A; SEMA4C; SEMA6A; SEMA6C; SEMA7A; SENP1; SENP2; SENP8; SEPTIN4; SERBP1; SERINC2.
SP1 controls expression of SERINC3; SERPINI1; SERTAD1; SERTAD3; SESN1; SESN2; SESN3; SET; SETD7; SETDB1; SETX; SEZ6; SEZ6L2; SF3A1; SF3B4; SFR1; SFXN2; SGIP1; SGK1; SGK3; SGO2; SH2D3C; SH3BP1; SH3BP5; SH3D21.
SP1 controls expression of SH3GLB2; SH3KBP1; SHC1 [PMID 33360347]; SHFL; SHMT1; SHOC1; SHPRH; SIDT2; SIGIRR; SIK2; SIN3A; SIPA1; SIRPA; SIRT2; SIRT6; SIVA1; SIX4; SIX5; SIX6; SKA1; SKA2; SKAP2; SLBP; SLC11A2; SLC12A2.
SP1 controls expression of SLC12A4; SLC12A5; SLC13A4; SLC16A1; SLC16A11; SLC16A13; SLC16A2; SLC17A9; SLC18A3; SLC1A2; SLC25A1 [PMID 18706393]; SLC25A13; SLC25A17; SLC25A20; SLC25A23; SLC25A28; SLC25A3; SLC25A39; SLC25A5; SLC26A2; SLC26A6; SLC27A1; SLC27A2; SLC27A3; SLC2A1.
SP1 controls expression of SLC2A6; SLC30A3; SLC30A7; SLC31A1 [PMID 22172574, 24132751]; SLC35A5; SLC35D1; SLC35F5; SLC38A1; SLC39A11; SLC39A3; SLC39A5; SLC39A7; SLC40A1; SLC41A1; SLC43A1; SLC43A2; SLC44A1; SLC44A4; SLC46A1; SLC5A6; SLC66A1; SLC6A11; SLC6A15; SLC6A5; SLC7A1.
SP1 controls expression of SLC7A10; SLC7A4; SLC7A8; SLC8B1; SLC9A5; SLC9A6; SLC9A7; SLC9A8; SLCO3A1; SLCO5A1; SLFNL1; SLITRK4; SLITRK5; SMAD2; SMAD3; SMAD6; SMAP1; SMARCA1; SMARCA2; SMARCA5; SMARCD1; SMARCD2; SMARCE1; SMC4; SMG1.
SP1 controls expression of SMG6; SMO; SMOC1; SMPD3; SMTN; SMYD4; SNAPC2; SNAPIN; SNCA; SNCB; SNRNP48; SNTB2; SNX1; SNX11; SNX17; SNX18; SNX2; SNX21; SNX27; SOCS2; SOX11; SOX12; SOX17; SOX2; SOX4.
SP1 controls expression of SOX5; SOX9; SP3; SP4; SP8; SPAG4; SPAG7; SPAG9; SPAST; SPATA20; SPATA2L; SPATA6; SPHK2; SPMIP6; SPPL3; SPRED2; SPRYD3; SPSB2; SPTAN1; SPTB; SPTBN4; SPTLC2; SPTSSB; SQOR; SRD5A2.
SP1 controls expression of SRD5A3; SREBF2; SRP14; SRP54; SRP68; SRR; SRRM1; SRSF2; SRSF4; SRSF7; SSB; SSH2; SSR1; SSR4; SSX2IP; ST3GAL2; ST3GAL5; ST6GALNAC3; ST8SIA2; ST8SIA4; STAC2; STAG1; STAG2; STAG3; STARD13.
SP1 controls expression of STARD7; STAT5B; STBD1; STC2; STEAP3; STIM1; STIM2; STK4; STK40; STMN1; STMN2; STMN3; STMN4; STRADA; STRN; STRN3; STT3B; STX11; STX12; STX16; STX17; STX1A; STX4; STX5; STXBP1.
SP1 controls expression of STXBP2; STYX; SUCO; SUGP1; SUGT1; SUMO2; SUMO3; SUN2; SUPT16H; SUPT20H; SUPT6H; SUSD2; SUSD3; SUV39H1; SUV39H2; SWAP70; SWSAP1; SYAP1; SYMPK; SYN1; SYNCRIP; SYNE1; SYNJ1; SYNRG; SYT5.
SP1 controls expression of SYT6; TAB2; TADA1; TADA3; TAF1; TAF11; TAF15; TAF5; TAF6; TAF6L; TAF8; TAF9; TAGAP; TAGLN; TAGLN2; TAL1; TAOK1; TAOK2; TAOK3; TAPT1; TAPT1-AS1; TAX1BP3; TBC1D10A; TBC1D17; TBC1D5.
SP1 controls expression of TBCB; TBCC; TBCD; TBPL1; TBX1; TBX2; TBX3; TBX5; TCEA3; TCEAL1; TCEANC2; TCF12; TCF4; TCF7; TCF7L2; TCIRG1; TCTA; TDRKH; TEAD2; TEAD3; TEF; TENT5B; TERB1; TET2; TEX2.
SP1 controls expression of TEX264; TFAP2C; TFAP2E; TFAP4; TFB2M; TFCP2; TFE3; TFEB; TFPI2; TGDS; TGFB1; TGFB1I1; THBD; THBS3; THNSL1; THOC6; THRA; THSD1; TICAM2; TIGAR; TIGD2; TIGD3; TIGD4; TIGD6; TIMELESS.
SP1 controls expression of TIMM10B; TIMM17B; TIMM44; TIMP1; TIMP3; TINAGL1; TIPIN; TIPRL; TJAP1; TJP1; TLCD3A; TLCD4; TLE4; TLK2; TLL2; TLN1; TLNRD1; TLX2; TLX3; TM7SF2; TM9SF3; TMA7; TMED10; TMED2; TMED5.
SP1 controls expression of TMED7; TMED9; TMEFF1; TMEM108; TMEM127; TMEM131L; TMEM132E-DT; TMEM135; TMEM141; TMEM150A; TMEM158; TMEM184B; TMEM187; TMEM199; TMEM208; TMEM230; TMEM243; TMEM256; TMEM263; TMEM43; TMEM50A; TMEM53; TMEM59; TMEM59L; TMEM8B.
SP1 controls expression of TMEM9B; TMLHE; TMPO; TMUB1; TMUB2; TNF; TNFAIP8; TNFRSF13C; TNFRSF21; TNIP2; TNK1; TNKS; TNKS1BP1; TNNT1; TNPO2; TOB2; TOE1; TOM1; TOMM40; TOP1; TOP2A; TOPORS; TOX2; TP53; TP53BP1.
SP1 controls expression of TP53I11; TP53INP1; TP53INP2; TP53TG1; TPBG; TPCN1; TPD52L2; TPM2; TPM4; TPP2; TPPP3; TPR; TPT1; TRA2A; TRAF4; TRAPPC1; TRAPPC12; TRAPPC3; TRAPPC8; TRERF1; TREX2; TRH; TRIB1; TRIB2; TRIM14.
SP1 controls expression of TRIM24; TRIM25; TRIM27; TRIM28; TRIM33; TRIM39; TRIM41; TRIM46; TRIM59; TRIM62; TRIM8; TRIP10; TRIR; TRMT1; TRMT10A; TRMT2A; TRPC1; TRPC4; TRPC4AP; TRPM4; TRPM7; TRPS1; TRRAP; TSACC; TSC22D2.
SP1 controls expression of TSC22D3; TSEN34; TSEN54; TSGA10; TSKU; TSNAXIP1; TSPAN13; TSPAN17; TSPYL2; TSSK3; TSSK6; TTC16; TTC17; TTF2; TTPAL; TUBA1A; TUBA1C; TUG1; TULP3; TWNK; TXN; TXNDC12; TXNL4B; TXNRD1; UAP1L1.
SP1 controls expression of UBA1; UBA6; UBAC1; UBALD2; UBAP1; UBE2A; UBE2B; UBE2D3; UBE2F; UBE2K; UBE2L3; UBE2N; UBE2O; UBE2Z; UBE3A; UBE3D; UBE4B; UBIAD1; UBP1; UBQLN2; UBR7; UBTF; UBXN1; UBXN4; UCHL5.
SP1 controls expression of UGDH; UGGT1; UGP2; UIMC1; ULK1; UNC13B; UNC45A; UNC5B; UNC79; UNC80; UPF2; UPF3B; UPK3A; UPRT; UQCRFS1; USB1; USE1; USF1; USP1; USP15; USP21; USP3; USP32; USP37; USPL1.
SP1 controls expression of UST; UTP18; UTY; UVRAG; VAC14; VAMP1; VAMP2; VAPB; VASP; VAV1; VAX1; VCAN; VCL; VDAC2; VEGFA; VEZF1; VGF; VGLL2; VIM; VIS1; VKORC1L1; VLDLR; VMP1; VOPP1; VPS13B.
SP1 controls expression of VPS16; VPS18; VPS26B; VPS29; VPS35; VPS37A; VPS39; VPS4B; VPS72; VTA1; VWA3B; VWA7; VWCE; WAC; WARS2; WASF1; WASF2; WASL; WBP2NL; WBP4; WDFY2; WDR12; WDR13; WDR31; WDR44.
SP1 controls expression of WDR48; WDR81; WDTC1; WEE1; WFDC2; WFIKKN1; WFIKKN2; WHRN; WIPI1; WNK1; WNT1; WNT10A; WNT11; WNT2; WNT2B; WNT3; WNT4; WNT5A; WNT7A; WNT9B; WT1; WT1-AS; WWC1; WWC2-AS2; WWP1.
SP1 controls expression of XAB2; XIAP; XIRP1; XKR8; XKRX; XPC; XPO1; XPO5; XPR1; XRCC3; XRCC5; XRCC6; XRN2; XXYLT1; XYLT2; YARS1; YBX1; YBX3; YEATS2; YIPF1; YIPF5; YPEL1; YRDC; YTHDC1; YTHDF2.
SP1 controls expression of YWHAB; YWHAE; YWHAG; YWHAQ; YWHAZ; YY1; YY1AP1; ZBTB11; ZBTB12; ZBTB17; ZBTB3; ZBTB37; ZBTB4; ZBTB43; ZBTB5; ZBTB7A; ZBTB8OS; ZC2HC1A; ZC3H18-AS1; ZCCHC10; ZCCHC24; ZCCHC7; ZCCHC8; ZCRB1; ZCWPW1.
SP1 controls expression of ZDHHC1; ZDHHC5; ZDHHC7; ZEB2; ZER1; ZFAND1; ZFAND3; ZFAND4; ZFAND5; ZFAND6; ZFP36; ZFP36L1; ZFP36L2; ZFP91; ZFPM2; ZFX; ZFY; ZFYVE16; ZFYVE21; ZIC1; ZIM2; ZMYM1; ZMYM2; ZNF143; ZNF212.
SP1 controls expression of ZNF232; ZNF277; ZNF281; ZNF282; ZNF296; ZNF330; ZNF362; ZNF367; ZNF384; ZNF408; ZNF414; ZNF436; ZNF451; ZNF467; ZNF48; ZNF496; ZNF503; ZNF512; ZNF513; ZNF524; ZNF575; ZNF638; ZNF644; ZNF646; ZNF668.
SP1 controls expression of ZNF687; ZNF703; ZNF710; ZNF768; ZNF804B; ZSCAN2; ZSCAN21; ZSWIM8; ZSWIM9; ZZEF1.
SP1 has its expression controlled by ATF2; ATF6; E2F1; EGR1; EGR2; EGR3; FOXM1; FOXO4; HNF1A; JUN; MAZ; MYB; NF1; NKX2-1; PCBP1; RREB1; SPZ1; SRY; XBP1; YY1.